# oxidoreductase activity, acting on a sulfur group of donors, NAD(P) as acceptor

Organism: Dictyostelium discoideum
Source: Gene Ontology annotations
Aspect: molecular function
Evidence codes: IEA electronic annotation

Catalysis of an oxidation-reduction (redox) reaction in which a sulfur-containing group acts as a hydrogen or electron donor and reduces NAD or NADP.

Genes annotated directly (2):
- gsr (glutathione reductase): enables, IEA
- lpd (dihydrolipoamide dehydrogenase): enables, IEA

Further genes annotated to more specific terms (2):
- DDB_G0272418 (thioredoxin fold domain-containing protein)
- trrA (thioredoxin reductase)

Identifier: GO:0016668
Synonyms: oxidoreductase activity, acting on NADH or NADPH, disulfide as acceptor; oxidoreductase activity, acting on NADH or NADPH, disulphide as acceptor; oxidoreductase activity, acting on sulphur group of donors, NAD or NADP as acceptor
Parent terms: is a oxidoreductase activity, acting on a sulfur group of donors
Child terms with annotated genes: dihydrolipoyl dehydrogenase (NADH) activity (1); glutathione-disulfide reductase (NADPH) activity (1); protein-disulfide reductase [NAD(P)H] activity (2)
